regulation of respiratory burst
Macaca mulatta, Gene Ontology annotations

Any process that modulates the rate frequency or extent of a phase of elevated metabolic activity, during which oxygen consumption increases; this leads to the production, by an NADH dependent system, of hydrogen peroxide (H2O2), superoxide anions and hydroxyl radicals.

Identifier: GO:0060263
Parent terms: is a regulation of metabolic process
Regulates: regulates respiratory burst
Child terms with annotated genes: regulation of respiratory burst involved in inflammatory response (3); positive regulation of respiratory burst (7); negative regulation of respiratory burst (2)
Aspect: biological process
Evidence codes: IEA electronic annotation

Genes annotated directly (2):
- NOXA1 (NADPH oxidase activator 1): involved in, IEA
- RAC2 (Rac family small GTPase 2): involved in, IEA

Further genes annotated to more specific terms (8):
- LBP (lipopolysaccharide binding protein)
- CAMK1D (calcium/calmodulin dependent protein kinase ID)
- H9H2V9
- INSR (insulin receptor)
- INS (insulin)
- GRN (granulin precursor)
- JCHAIN (joining chain of multimeric IgA and IgM)
- CLEC7A (C-type lectin domain containing 7A)
